Disease: Gastrointestinal Ulceration, Recurrent, with Dysfunctional Platelets
Species: Homo sapiens
Database: Rat Genome Database disease ontology annotations
Description: Recurrent gastrointestinal ulceration with dysfunctional platelets (GURDP) is an autosomal recessive disorder characterized by onset of severe gastrointestinal mucosal ulceration in early childhood. Affected individuals may have secondary iron deficiency anemia or malnourishment. Studies of platelet aggregation show a functional defect associated with decreased thromboxane-A2 production and decreased eicosanoid biosynthesis. The gastrointestinal disease is believed to result from decreased or absent production of prostaglandins that protect the gut mucosa. GURDP is caused by homozygous or compound heterozygous mutation in the PLA2G4A gene on chromosome 1q31.
Identifier: DOID:9000368
Synonyms: CYTOSOLIC PHOSPHOLIPASE-A2 ALPHA DEFICIENCY ASSOCIATED BLEEDING DISORDER; GURDP; Phospholipase A2, Group IVA, Deficiency of; PLA2G4A-related condition
Parent terms: is a blood platelet disease; is a lipid metabolism disorder; is a gastrointestinal system disease
Evidence codes: IAGP association of genotype and phenotype

Genes annotated directly (1):
- PLA2G4A (phospholipase A2 group IVA): IAGP from ClinVar; IAGP from OMIM; IAGP from ClinVar PMID:25741868; 1 more
